Gene set: Human papillomavirus type 30 early protein (gene: E2)
Species: Homo sapiens
Database: Enrichr library Virus-Host PPI P-HIPSTer 2020
Set type: human proteins that interact, or are predicted to interact, with a virus or viral protein
Resource: http://phipster.org/

Genes (124):
SAFB, TIAL1, BRDT, RBM10, RBMY1D, SUPT5H, CELF6, TARS1, RBM45, GRSF1, TTN, NUCLEOLIN, TRIB3, YY1, EZR, VCAM1, LRRK2, ATM, SRSF12, SART3, PTBP2, ESR1, RPS20, RBMY1A1, FASLG,
STAT1, EVL, RBM25, PABPC1, PABPC4L, SRSF3, HNRNPA2B1, EP300, VARS1, ENAH, TRNAU1AP, PCBP1, DIDO1, RBM20, SUMO2, TP53, MATR3, DAZ2, RBM38, SRPK2, NPM1, RBMY1E, GRB2, FN1, RBM4,
PTBP1, PFAS, HNRNPH2, ELAVL1, RBL1, ARHGEF11, BAG3, DIAPH1, PABPC4, SRSF5, NTRK1, STAT3, B2M, RDM1, RPL24, RBM8A, CTNNB1, HNRNPK, EFTUD2, RBL2, SYNCRIP, BRCA1, EWSR1, RBMY1B, SREK1,
DAZ3, UBD, UPF3B, HNRNPC, MSN, PTBP3, SRSF9, HNRNPA3, MEX3C, CELF1, HNRNPA0, CSNK2A1, EGFR, SF3B6, RB1, EIF3G, CELF5, SRC, SP1, TRIM28, NOL8, SNRPB2, EEF1D, HNRNPA1, EIF4B,
DOT1L, RBM27, CDK2, AHCY, HNRNPR, RNPS1, SYVN1, HSP90AA1, SRSF4, BRD4, RBMS1, ARHGEF4, DAAM1, SRSF10, DTX3, SRSF2, NCBP1, U2AF2, APP, GSK3B, SBDS, SRSF1, CD8A, MAGOH
